# positive regulation of multicellular organismal process

Organism: Homo sapiens
Source: Gene Ontology annotations
Aspect: biological process
Further genes annotated only to more specific terms: 1565
Evidence codes: IEA electronic annotation

Any process that activates or increases the frequency, rate or extent of an organismal process, any of the processes pertinent to the function of an organism above the cellular level; includes the integrated processes of tissues and organs.

Genes annotated directly: involved in, IEA (30):
LCK, TEK, CD40, EREG, TGFB1, LIF, DRD2, ANGPT2, PIK3CD, BMP10, IRF4, CD4, TRADD, STAT3, ANGPTL4, EPHB2, RUNX1, ANGPT1, ACVR1, BMP7, MALT1, EMILIN2, ZBTB16, IL34, TGFB2,
MTOR, ISG15, TGFB3, ACVRL1, KLRK1

Identifier: GO:0051240
Synonyms: up regulation of multicellular organismal process; up-regulation of multicellular organismal process; upregulation of multicellular organismal process
Parent terms: is a positive regulation of biological process; is a regulation of multicellular organismal process
Regulates: positively regulates multicellular organismal process
Child terms with annotated genes: positive regulation of cytokine production (506); positive regulation of tolerance induction (7); positive regulation of glomerular filtration (3); positive regulation of epithelial to mesenchymal transition (58); positive regulation of very-low-density lipoprotein particle remodeling (2); positive regulation of lipoprotein particle clearance (12); positive regulation of muscle hypertrophy (35); positive regulation of muscle adaptation (13); positive regulation of nervous system process (39); positive regulation of heat generation (9); positive regulation of gonadotropin secretion (8); positive regulation of neurotrophin production (1); positive regulation of mammary gland epithelial cell proliferation (3); positive regulation of tissue remodeling (22); positive regulation of leukotriene production involved in inflammatory response (1); positive regulation of renal sodium excretion (2); positive regulation of multicellular organism growth (12); positive regulation of embryonic development (25); positive regulation of hair cycle (2); positive regulation of keratinocyte differentiation (23); positive regulation of ossification (51); positive regulation of bone resorption (15); positive regulation of vasoconstriction (28); positive regulation of muscle contraction (53); positive regulation of organ growth (37); positive regulation of behavior (30); positive regulation of muscle organ development (14); positive regulation of coagulation (28); positive regulation of cell activation (341); positive regulation of corticotropin secretion (7); positive regulation of hair follicle development (10); positive regulation of nervous system development (206); positive regulation of respiratory burst involved in inflammatory response (2); positive regulation of ovulation (2); positive regulation of penile erection (3); positive regulation of digestive system process (12); positive regulation of cartilage development (27); positive regulation of branching involved in lung morphogenesis (1); positive regulation of cardiac endothelial to mesenchymal transition (2); positive regulation of adiponectin secretion (3); positive regulation of mucus secretion (2); positive regulation of hepatocyte differentiation (1); positive regulation of high-density lipoprotein particle assembly (1); positive regulation of kidney development (9); positive regulation of branching involved in ureteric bud morphogenesis (16); positive regulation of chylomicron remodeling (1); positive regulation of animal organ morphogenesis (18); positive regulation of cold-induced thermogenesis (104); positive regulation of transport across blood-brain barrier (1); positive regulation of amyloid-beta clearance (7); positive regulation of relaxation of muscle (5); positive regulation of trophoblast cell migration (7); positive regulation of lung ciliated cell differentiation (3); positive regulation of lung goblet cell differentiation (1); positive regulation of stem cell population maintenance (48); positive regulation of sperm capacitation (2); positive regulation of lens fiber cell differentiation (1); positive regulation of bone development (3); positive regulation of fear response (8); positive regulation of lactation (2)
